Organism: Homo sapiens
Source: Enrichr library Elsevier Pathway Collection
Set type: genes taking part in a curated pathway
Resource: http://www.transgene.ru/disease-pathways/

Genes (48):
AKT1, CCND1, CDK4, CDK6, CDKN1A, CDKN2A, EGF, EGFR, ELK1, ERBB2, ETS1, FGF2, FGFR1, FGFR2, GRB2, GSK3B, HGF, IGF1, IGF1R, ITPR1, MAP2K1, MAP2K2, MAPK1, MAPK3, MDM2,
MDM4, MET, MTOR, MYC, NF1, PDGFA, PDGFB, PDGFRA, PDGFRB, PDPK1, PIK3CA, PIK3R1, PLCG1, PTEN, RAF1, RB1, SHC1, SOS1, SRC, STAT1, STAT3, TGFA, TP53

Set: Glioblastoma, Primary
